Crimean-Congo hemorrhagic fever
Rattus norvegicus, Rat Genome Database disease ontology annotations

A viral infectious disease that is a hemorrhagic fever, has material basis in Crimean-Congo haemorrhagic fever virus (Orthonairovirus haemorrhagiae), which is transmitted by Hyalomma ticks. The infection has symptom headache, has symptom high fever, has symptom back pain, has symptom joint pain, has symptom stomach pain, has symptom vomiting, has symptom red eyes, has symptom flushed face, has symptom red throat, has symptom petechiae (red spots) on the palate, has symptom jaundice, has symptom nosebleeds, and has symptom blood in the feces and urine.

Identifier: DOID:12287
Synonyms: CHF Congo virus; Congo virus infection; Congo Virus Infections; Crimean hemorrhagic fever
Parent terms: is a Tick-Borne Diseases; is a Bunyaviridae Infections; is a Viral Hemorrhagic Fevers
Evidence codes: ISO sequence orthology

Genes annotated directly (1):
- Ifna1 (interferon, alpha 1): susceptibility, ISO PMID:26694082
